# phospholipase activity (GO:0004620)

Organism: Caenorhabditis elegans
Source: WormEnrichr library GO Molecular Function GeneRIF Predicted zscore
Set type: genes predicted for the term from their co-expression with genes already linked to it

Genes (200):
cpna-5, madf-9, exc-5, nhr-88, trk-1, nkb-1, kin-29, unc-104, gbb-1, plc-2, egl-15, lgc-39, rhgf-1, unc-13, T23F2.2, pkc-1, unc-82, zyx-1, dct-6, lfi-1, slo-2, fig-1, tat-2, hir-1, dlk-1,
F21D12.3, ncr-1, wdr-62, nrfl-1, nkb-3, drh-2, lin-2, dkf-2, ipla-7, ampd-1, unc-80, mpz-1, mgl-2, cca-1, pgp-11, B0198.3, ipgm-1, T19D12.6, rpy-1, soc-2, ifb-1, unc-68, Y102A11A.3, mig-39, sma-10,
F55H12.3, C34F6.10, C14A4.12, ifb-2, F13D2.1, F07A11.4, exc-7, pde-4, rskn-2, K05F1.6, unc-16, mrp-1, bar-1, B0303.11, C44H9.5, unk-1, klf-1, ogdh-1, ppm-2, ace-2, pdfr-1, tps-1, pod-2, unc-53, pes-7,
gcy-28, ceh-18, F46G10.2, mca-3, nep-2, F32B5.7, rbf-1, slo-1, egl-19, kin-1, unc-103, rbc-1, vha-11, C26D10.6, jph-1, fshr-1, clh-1, pat-12, hda-4, dyn-1, tmem-24, pitp-1, dnbp-1, egl-44, nhl-1,
F49E2.2, egl-4, abts-3, plc-1, tax-6, nhr-14, F32B5.6, math-26, itx-1, pld-1, bam-2, esyt-2, cest-26, K02D10.1, M04C3.1, pde-6, T13H5.1, hpo-34, gbb-2, nrx-1, unc-18, nhx-4, mca-2, rig-6, eat-6,
ncs-2, F46H5.7, cnnm-3, gfrl-1, H11E01.3, dapk-1, rege-1, F28C1.3, camt-1, zfh-2, par-1, R07E4.1, aex-3, catp-7, gem-1, egl-8, dgk-5, unc-14, ifo-1, ZK121.2, npr-28, crim-1, lec-3, cccp-1, glt-4,
mlk-1, scpl-1, kdin-1, akap-1, ilcr-1, unc-9, unc-79, gei-1, lfe-2, egl-10, adt-2, gon-1, K03A11.5, kcc-2, pxn-1, klp-4, mef-2, T12A7.2, K02F3.2, saeg-1, unc-11, acy-4, trak-1, gpcp-1, K09E9.1,
nep-11, azin-1, tpa-1, H10D12.2, unc-36, cpna-1, unc-49, acy-3, unc-43, smp-2, let-23, lev-10, lin-18, lim-9, kin-2, Y47G6A.5, qui-1, nhr-27, nep-21, ncx-2, hif-1, itr-1, unc-2, tom-1, mct-4
